GO term: ribonuclease P activity
Species: Aspergillus nidulans FGSC A4
Database: Gene Ontology annotations
Description: Catalysis of the endonucleolytic cleavage of RNA, removing 5' extra nucleotides from tRNA precursor.
Identifier: GO:0004526
Synonyms: RNase P; tRNA 5' leader endonuclease activity
Parent terms: is a tRNA-specific ribonuclease activity; is a RNA endonuclease activity producing 5'-phosphomonoesters, hydrolytic mechanism
Aspect: molecular function
Evidence codes: IBA biological aspect of ancestor; IEA electronic annotation

Genes annotated directly (2):
- ANIA_02437 (Rpp14/Pop5 family protein): enables, IEA
- ANIA_10784 (pentatricopeptide repeat protein): enables, IBA

Genes annotated directly: contributes to, IBA (4):
ANIA_04631 ANIA_02252 ANIA_06088 ANIA_03652
